TBX19 (T-box transcription factor 19)
Homo sapiens, ChEA3 tissue library, lung

Content: genes co-expressed with the factor in samples of this tissue

Co-expressed genes (300):
RP4-796I17.5, POLR2M, ZBP1, MTND2P24, POLR3K, NEDD8-MDP1, MTHFR, TBC1D20, APEX2, RP11-1109M24.13, UROS, SERBP1P1, LAX1, DOCK8-AS1, RHBG, BIVM, MTCO1P53, UPB1, NAP1L6P, FHIP2A, ZNF577, APELA, L3MBTL4, NICN1, RP11-820K3.3,
F8A1, PRKXP1, ZNF101, ZNF575, NPAP1P2, HEATR4, ZNF587B, CCNP, PSMB7, CLDN19, CRIPTO, HES2, WDR59, ZNF394, DNAAF10, CTD-2192J16.17, OR10V3P, AC113404.1, SLC37A3, RP11-1109M24.14, SLC25A41, PNISR, PEX16, GALNT9, EFCAB5,
TMEM116, UNGP1, FANCE, SIAH2, EXO5, PRKRA, RP11-428G5.7, STEEP1, COQ4, ORAI1, SYTL3, HGSNAT, AGPAT4, PBX4, CTD-2528L19.3, CYTIP, PPP3CC, AZI2, KCNAB3, PITPNC1, STX8, CASQ1, BHMT2, CDC42SE2, LAMC3,
STK17A, AC125232.1, DGCR8, CCDC28A-AS1, SDE2, PALM, CRYGS, C19orf25, SUPV3L1, RP11-542C16.2, BATF, CDPF1, DEDD2, IL12RB2, TUBB4A, DHFR2, PHF12, RBM3, GIMAP2, NSMCE3, RUSC1, SMAP2, GALM, RP11-209M4.1, ADORA2A,
CCM2, SLC25A42, CLNK, SLAMF6, SVOP, SYT17, RP11-61L23.2, RP11-58E21.1, CEP135, DUSP2, CCSER2, GNA13, TNFRSF1B, SLC35G5, PLCL2, DUSP10, CMTM7, NTAN1, RP11-791G16.2, SLC15A4, RP4-635E18.9, BRCA1, NUFIP1, MGC2752, LRTM2,
SNAI3, RHOH, NCR3, LPAR2, FBXL14, BTG1, SLC19A4P, RASGRP1, SLC3A1, PCDH11Y, KLRC3, ARL14EP, RP11-651P23.4, HSPD1P6, PRKCH, PNRC1, WDR7, KLB, RUNX3, GSDMA, P2RY10, LINC02694, OLA1P2, FBXO46, DNAJB1,
FYN, GFI1, NUDT6, PTGER4, KCNT1, CST7, ZNF821, TBX21, LITAF, EIF1AD, ELF1, ITPRIPL1, FEZ1, MRPL53P1, SKAP1, CHST7, KLHL28, PIK3IP1, RORA, RP11-809N15.3, NFATC4, RP11-705C15.2, RADIL, EEF1DP3, RP4-742C19.12,
DDX50P1, LY9, CLEC2B, TOMM20P2, PRKX, CREM, RPL5P4, CNGA1, PRDM1, ARL4C, VAX1, S1PR5, RELB, RHBDD2, IL2RG, KCNA3, ZC3HAV1, TADA3, ITPKB, TRAJ27, TRGV7, ALKBH5, B4GALT3, ZNF257, ARHGAP25,
TRBJ2-2, RNF113A, DOK2, RASSF5, MRPL10, CD96, IL7, GAPDHP24, ZFAND4, PPP1R16B, RP11-572P18.1, SH2D2A, NLRP8, UBC, TAC4, PIM1, NOD2, RP11-23J18.1, TERF2IP, GS1-124K5.12, EOMES, MKRN1, GABPB1, PEBP1P3, RPSAP36,
LTA, MXI1, ANKRD37, STAT5A, RP1-217P22.2, ZNF644, IL21R, GEMIN6, PRG2, MTFP1, ZNF230, LILRA2, BORCS7, COX19, ISG20, CDKN2D, MAGEA10, ADA, PHF11, GPBP1, SAP30, KLHL8, ZHX2, HSPA6, SSX5,
PHF1, CCDC117, ABHD17A, TMIGD2, NME6, PRKCQ, RP11-277P12.6, PNPLA2, ARHGEF3, TSC22D3, CD247, CORO7, ZNF669, H3P16, RPS6P25, KIAA1755, TAP1, GPR65, MRPL48, LCP1, ASCC3, PTGDR, MED15P9, KLHL26, SH3GL1,
GPAT4, RP11-254B13.4, NFATC2, ZBTB3, KLRB1, UBE2D3, RP11-270M14.1, CHPT1, KIR3DL2, KMT2E, LAG3, FOXO1, CD300A, ZNF296, ITM2A, RP11-887P2.3, PLEKHF1, WDR73, KREMEN1, GNG2, AL513412.1, TRGV9, ZFP36L2, CD244, KIAA1614
